Transcription factor: TEAD3 (TEA domain transcription factor 3)
Species: Homo sapiens
Database: ChEA3 tissue library, upper GI
Content: genes co-expressed with the factor in samples of this tissue

Co-expressed genes (300):
RP11-366L18.1, RPL21P104, RP11-364B14.3, RP6-159A1.2, ANKRD26P3, SLC16A13, SLC10A4, MPP3, CATSPERQ, GAPDHP64, ACTL6B, HSPD1P11, SLC9B1, RP6-218J18.2, RP11-471L13.3, KCNA3, RP11-766F14.2, CXorf58, DCP1B, GAD1, RP11-295P9.2, YES1P1, RPS10P2, RP11-374M1.9, ZSWIM5,
RBP4, AC073264.10, C12orf56, SLC4A3, RP4-583P15.14, RPL37AP8, AC005094.2, HMGN1P38, RP11-667M19.1, WEE1, OVOL2, UBE3AP2, SCN5A, CHRNA6, RP11-163O19.16, BTN2A2, PRR13P2, PRH1-PRR4, PARD6A, RPSAP6, GPR141, SNRPGP15, CTD-2501B8.1, HAS3, NFRKB,
WFDC8, UGT3A1, RP1-97D16.1, PBX4, RP11-883G10.1, TAF12, CLYBL, RILP, TCAP, BRCA1, NADK2, TUBG1P, HOXA4, ZNF587P1, ZNF609, RP11-133K1.1, TMEM223, RPL5P5, ZNF280C, RPS4XP15, TPT1P1, ANO9, GRM2, NPTXR, SUGP1,
DCDC2B, ZNF547, HOXB5, SLC35H1, GTF3C2, RNF145, BGLAP, PPIAL4G, RP11-445P17.5, LOXHD1, RP11-252I14.1, GLDN, NKIRAS1, AGO4, RP11-136C24.3, SKAP2, RPL21P5, VPS29, ZNF749, PLGLB1, METTL18, H2BC7, MUC12, CA6, TMIGD2,
PCDHA12, GAPDHP2, RAB23, UNC93B6, RAC1P1, CTAGE8, TBXAS1, SNRNP48, CYSLTR2, RASL10B, TAB2, XKR4, THSD7B, RP11-416H1.1, FBXO6, LTO1, PNKDP1, FOXI2, TBC1D15, TXNRD3, RIBC1, EN2, C12orf76, RP11-1319K7.1, RP11-195E2.2,
AP1AR, ARL8B, ZNF689, KLHL29, ZNF333, BORCS7-ASMT, IL12A, MARCHF5, DEDD, LIN28A, ACTN3, FAM124B, CFAP20, AD000671.6, RP11-745A24.2, IAPP, DUS3L, FANCE, GJA1, RPL7AP14, BOLA2, TTC9B, PILRA, MLC1, SMIM1,
RP11-680E19.1, ABCG5, NOTCH2P1, ARHGEF19, GUCY2F, RIMS3, ZBTB41, RP5-1107A17.2, ZNF584, PIK3CD, RPL24P4, RPS14P8, CCNL2, ADAM18, RP11-2H8.4, M1AP, TCEAL7, SLC39A13, CALCOCO1, PNMA1, RPLP1P13, INTS12, CSNK1G2, TSSK3, AC004754.3,
NPAS2, POU3F1, RP11-814E24.1, ARMC2, C10orf143, PADI4, RPS2P39, ARMCX5, DLGAP3, KAT5, PPP2R3B, PRTG, PALS1, UBE2CP1, NUDT17, PACRGL, PPP1R8P1, STX2, TMEM9B, R3HDML, RPS15AP1, AGXT, PRP4K, B3GALNT2, TMEM64,
ZNF221, TOP3BP1, ATG4A, AC073065.3, RASGRP4, NTN1, CXXC1P1, WBP2NL, LDLRAP1, LRP5L, RPS6KL1, GADD45GIP1, EPS15L1, RGS14, ZNF680, CTC-550B14.1, PCGF3, RPL21P17, AC079248.1, SEPTIN14, ZDHHC11, NKX2-1, FAM120C, RPL23AP19, CRYGD,
NUP54, LGALS14, FAM181B, NDUFB4P11, SNX11, NPM1P46, NUDT4, KBTBD7, UBE3B, TAF9B, RP11-20O24.4, LRRC14, GCFC2, SH2D6, GALNT17, DIRC1, TCF12, AC069257.6, PRMT8, RP11-307P22.1, LIME1, E2F3P2, RPP25L, CABP7, ZNF491,
RPL5P17, EXD3, RP11-415K20.1, PLA2G6, CCDC159, EDARADD, SLC22A15, AC002398.9, KATNAL2, RP1-296G17.3, IRF7, RAB32, BTBD19, ZNF334, SOX13, DMGDH, H2AC8, FANCD2OS, POU2F1, CHD3, RXRB, RASL11A, SUN3, DIPK1C, SPATA33,
RP11-359H3.1, CTD-2194F4.2, SOX12, EXOC3, LDB1, ZNF180, PUDP, CTD-2550O8.7, TMEM255A, THRSP, FAM3C, LDHAL6A, TCF7L2, ZNF227, ZNF143, STARD5, TMEM177, ZSCAN10, RNF181, TFPI2, WDCP, ABHD8, YPEL4, RPL5P34, RP11-90D4.4
